Organism: Homo sapiens
Source: Enrichr library Rummagene kinases
Set type: gene sets mined from supplementary tables of open-access papers
Resource: https://rummagene.com/

Genes (97):
ABHD17A, ADAMTS1, ADAMTS14, ADGRG1, ADGRG5, AJM1, AKAP5, AKR1C1, AKR1C2, AKR1C3, AKR1C4, ARHGEF12, ARVCF, AUTS2, B3GAT1, B3GNT7, B4GALT6, BNC2, CAPN15, CARMIL3, CD247, CD38, CEP78, CERCAM, CHST12,
CHST2, CRIM1, DLG5, DTHD1, ELOVL6, ENPP4, ENPP5, ERBB2, ERMP1, FASLG, GFOD1, GK5, GNPTAB, GZMB, GZMH, HAVCR1, IL2RB, KCTD10, KIFC3, KLRD1, LCN12, LIM2, LLGL2, LRRC43, MIB2,
MLC1, MMP23B, MNDA, MVD, NCAM1, NCR1, NMUR1, NPC1, OSBPL5, PAFAH2, PCDH1, PDGFD, PDGFRB, PHLDB2, PIF1, PODN, POFUT4, PPM1L, PRF1, PRSS23, PTGDR, PYHIN1, RAB27B, RASSF1, RGS9,
RHOBTB3, RMDN3, RTKN, S1PR5, SBK1, SGSM1, SH2D1B, SH2D2A, SLC1A7, SLFN11, SLFN13, SPON2, SSX2IP, ST8SIA6, TBC1D31, TBX21, TFDP2, TOGARAM2, TRPV3, TSPOAP1, TTC38, YPEL1

Set: PMC4580625-pone.0138726.s006.xlsx-Immune Molecular modules-PDGFRB Mod PDGFRB
Study: PMC4580625
